Organism: Homo sapiens
Source: miEAA, NPInter mature

microRNAs (139):
hsa-miR-101-3p, hsa-miR-103a-2-5p, hsa-miR-1183, hsa-miR-1185-5p, hsa-miR-1204, hsa-miR-1225-3p, hsa-miR-1248, hsa-miR-1253, hsa-miR-126-3p, hsa-miR-127-3p, hsa-miR-1273c, hsa-miR-1283, hsa-miR-1289, hsa-miR-1294, hsa-miR-1304-5p, hsa-miR-132-3p, hsa-miR-137-3p, hsa-miR-138-2-3p, hsa-miR-139-3p, hsa-miR-141-3p, hsa-miR-144-3p, hsa-miR-148a-3p, hsa-miR-148b-3p, hsa-miR-152-3p, hsa-miR-154-3p,
hsa-miR-182-3p, hsa-miR-190a-5p, hsa-miR-1912-3p, hsa-miR-194-5p, hsa-miR-196a-3p, hsa-miR-200a-3p, hsa-miR-200b-3p, hsa-miR-200c-3p, hsa-miR-202-3p, hsa-miR-205-3p, hsa-miR-2114-3p, hsa-miR-2116-3p, hsa-miR-218-1-3p, hsa-miR-218-2-3p, hsa-miR-22-3p, hsa-miR-224-3p, hsa-miR-25-3p, hsa-miR-302a-3p, hsa-miR-302b-3p, hsa-miR-302c-3p, hsa-miR-302d-3p, hsa-miR-302e, hsa-miR-3065-3p, hsa-miR-30a-3p, hsa-miR-30d-3p,
hsa-miR-30e-3p, hsa-miR-3120-3p, hsa-miR-3125, hsa-miR-3127-5p, hsa-miR-3149, hsa-miR-3163, hsa-miR-3166, hsa-miR-3185, hsa-miR-32-3p, hsa-miR-323b-3p, hsa-miR-331-3p, hsa-miR-340-3p, hsa-miR-34a-3p, hsa-miR-362-3p, hsa-miR-363-3p, hsa-miR-367-3p, hsa-miR-369-3p, hsa-miR-370-3p, hsa-miR-371a-3p, hsa-miR-372-3p, hsa-miR-373-3p, hsa-miR-374b-3p, hsa-miR-377-3p, hsa-miR-379-3p, hsa-miR-380-3p,
hsa-miR-411-3p, hsa-miR-425-3p, hsa-miR-4266, hsa-miR-4279, hsa-miR-4282, hsa-miR-429, hsa-miR-4291, hsa-miR-431-3p, hsa-miR-4458, hsa-miR-4500, hsa-miR-490-3p, hsa-miR-491-3p, hsa-miR-495-3p, hsa-miR-500a-3p, hsa-miR-500b-5p, hsa-miR-501-3p, hsa-miR-511-5p, hsa-miR-512-3p, hsa-miR-520a-3p, hsa-miR-520b-3p, hsa-miR-520c-3p, hsa-miR-520d-3p, hsa-miR-520e-3p, hsa-miR-520f-3p, hsa-miR-539-5p,
hsa-miR-541-3p, hsa-miR-545-3p, hsa-miR-548c-3p, hsa-miR-548d-3p, hsa-miR-548k, hsa-miR-548m, hsa-miR-548n, hsa-miR-548p, hsa-miR-548t-5p, hsa-miR-548x-3p, hsa-miR-5688, hsa-miR-570-3p, hsa-miR-581, hsa-miR-582-3p, hsa-miR-587, hsa-miR-599, hsa-miR-600, hsa-miR-603, hsa-miR-616-3p, hsa-miR-630, hsa-miR-649, hsa-miR-654-3p, hsa-miR-656-3p, hsa-miR-659-3p, hsa-miR-664a-3p,
hsa-miR-7-1-3p, hsa-miR-7-2-3p, hsa-miR-758-3p, hsa-miR-770-5p, hsa-miR-802, hsa-miR-877-3p, hsa-miR-888-3p, hsa-miR-891b, hsa-miR-9-3p, hsa-miR-92a-1-5p, hsa-miR-92b-3p, hsa-miR-936, hsa-miR-944, hsa-miR-98-5p

microRNA set: DUSP1
